Angioid Streaks
Homo sapiens, Enrichr library DisGeNET

Set type: genes associated with a disease
Resource: https://www.disgenet.org

Genes (9):
- TNFRSF11B (TNF receptor superfamily member 11b)
- GGCX (gamma-glutamyl carboxylase)
- CDAN1 (codanin 1)
- AKT1 (AKT serine/threonine kinase 1)
- ABCC6 (ATP binding cassette subfamily C member 6)
- PTEN (phosphatase and tensin homolog)
- ENPP1 (ectonucleotide pyrophosphatase/phosphodiesterase 1)
- PIK3CA (phosphatidylinositol-4,5-bisphosphate 3-kinase catalytic subunit alpha)
- TSPYL2 (TSPY like 2)
